# double-stranded RNA binding (GO:0003725)

Organism: Caenorhabditis elegans
Source: WormEnrichr library GO Molecular Function 2018
Set type: genes annotated to a Gene Ontology molecular function

Genes (15):
adr-2, alg-1, alg-2, drh-3, drr-2, drsh-1, F37A4.2, laf-1, pash-1, rde-4, rha-1, sea-2, sid-1, stau-1, zfr-1
